# gilbert syndrome

Organism: Homo sapiens
Source: Harmonizome dataset DISEASES Text-mining Gene-Disease Association Evidence Scores
Set type: disease
Association: gene-disease associations from automated text-mining of biomedical literature
Measurement: association by text-mining

A bilirubin metabolic disorder that involves elevated levels of unconjugated bilirubin as bilirubin is not being conjugated as a result of reduced glucuronyltransferase activity. (Human Disease Ontology, DOID_2739)

Genes (57):
- UGT1A1 (UDP glucuronosyltransferase family 1 member A1)
- UGT1A6 (UDP glucuronosyltransferase family 1 member A6)
- SLC35A2 (solute carrier family 35 member A2)
- UGT1A5 (UDP glucuronosyltransferase family 1 member A5)
- UGT1A7 (UDP glucuronosyltransferase family 1 member A7)
- UGT1A10 (UDP glucuronosyltransferase family 1 member A10)
- UGT1A4 (UDP glucuronosyltransferase family 1 member A4)
- UGT1A8 (UDP glucuronosyltransferase family 1 member A8)
- UGT1A9 (UDP glucuronosyltransferase family 1 member A9)
- UGT1A3 (UDP glucuronosyltransferase family 1 member A3)
- B3GAT2 (beta-1,3-glucuronyltransferase 2)
- UGT3A2 (UDP glycosyltransferase family 3 member A2)
- UGT2A1 (UDP glucuronosyltransferase family 2 member A1 complex locus)
- UGT2A3 (UDP glucuronosyltransferase family 2 member A3)
- UGT3A1 (UDP glycosyltransferase family 3 member A1)
- UGT2B11 (UDP glucuronosyltransferase family 2 member B11)
- UGT2B10 (UDP glucuronosyltransferase family 2 member B10)
- UGT2B15 (UDP glucuronosyltransferase family 2 member B15)
- G6PD (glucose-6-phosphate dehydrogenase)
- UGT2B4 (UDP glucuronosyltransferase family 2 member B4)
- UGT2B28 (UDP glucuronosyltransferase family 2 member B28)
- UGT2B7 (UDP glucuronosyltransferase family 2 member B7)
- TAAR8 (trace amine associated receptor 8)
- NT5C3A (5'-nucleotidase, cytosolic IIIA)
- UGT2B17 (UDP glucuronosyltransferase family 2 member B17)
- NT5C2 (5'-nucleotidase, cytosolic II)
- TMBIM4 (transmembrane BAX inhibitor motif containing 4)
- SLCO1B1 (solute carrier organic anion transporter family member 1B1)
- SEC23B (SEC23 homolog B, COPII component)
- SLCO1A2 (solute carrier organic anion transporter family member 1A2)
- SLCO1B3 (solute carrier organic anion transporter family member 1B3)
- ABCC2 (ATP binding cassette subfamily C member 2)
- UGP2 (UDP-glucose pyrophosphorylase 2)
- GGT2P (gamma-glutamyltransferase 2, pseudogene)
- GGT1 (gamma-glutamyltransferase 1)
- NT5C1A (5'-nucleotidase, cytosolic IA)
- NUP153 (nucleoporin 153)
- SPA17 (sperm autoantigenic protein 17)
- ALPG (alkaline phosphatase, germ cell)
- ALPP (alkaline phosphatase, placental)
- ALPL (alkaline phosphatase, biomineralization associated)
- NAT2 (N-acetyltransferase 2)
- TPMT (thiopurine S-methyltransferase)
- HP (haptoglobin)
- DECR1 (2,4-dienoyl-CoA reductase 1)
- HPR (haptoglobin-related protein)
- ADH1A (alcohol dehydrogenase 1A (class I), alpha polypeptide)
- SLC10A2 (solute carrier family 10 member 2)
- GSTP1 (glutathione S-transferase pi 1)
- CYP2B6 (cytochrome P450 family 2 subfamily B member 6)
- TOP1 (DNA topoisomerase I)
- ALPI (alkaline phosphatase, intestinal)
- DHX9 (DExH-box helicase 9)
- DPYD (dihydropyrimidine dehydrogenase)
- ABCG8 (ATP binding cassette subfamily G member 8)
- NR1I3 (nuclear receptor subfamily 1 group I member 3)
- HMOX1 (heme oxygenase 1)
